Organism: Homo sapiens
Source: ChEA3 tissue library, innate immunity
Content: genes co-expressed with the factor in samples of this tissue

Co-expressed genes (300):
NAPA, MAD2L1BP, CASP4, SQOR, STX5, C8orf76, RP11-234B24.6, OGFR, NINJ1, GTF2B, NANS, SHFL, PHF11, TICAM1, SMIM3, PML, C2orf76, SLC25A28, BATF2, MLKL, DYNLT1, ARID5A, FBXL12, PARP12, C18ORF21,
CASP1, APOL2, RTP4, BCL3, GBP2, MOB3C, PRXL2C, RELA, SP140L, GET3, CTNNBL1, TRIM21, ALKBH1, NECTIN2, BAG1, BLOC1S3, ZNF277, RTCB, LACTB, IFI35, RHOG, IFI44, TNFAIP8, KAT5, ADPRS,
ELL, MED27, TMEM106A, SPHK1, ABI1, SLC41A2, IL15RA, MRPS24, TICAM2, PSENEN, CEBPD, COQ10B, TINF2, UNC93B1, DNPEP, LILRB3, UBE2S, WI2-1896O14.1, IL1RN, TRIM26, RBCK1, CCDC71, RNF149, LILRB4, ELL2,
DNAJB12, IFNAR2, DRAM1, HLA-E, SRP19, SMCO4, PRPF3, ZNF200, COMT, ENY2, ACOX3, FBXO6, TNFRSF10A, RNF31, TENT2, ICAM1, ERP44, FPGS, RIPK1, LMF2, IL15, PSMA3, PILRA, MMP19, IRF5,
MANBAL, SLC43A3, DENND2D, PPP3CC, APOL1, ARHGEF10L, MUL1, CLIC1, ATP10A, TREX1, BST2, SLC31A2, KLF9, SECTM1, IKBKG, MOV10, CDC42EP2, TRIM14, PSMA6, VMA12, CNP, PLAUR, RIGI, CCL4, IL10,
ABCD1, CASP10, STAT4, DDX60L, FMO4, STAC3, RP11-111K18.1, VAV1, GCH1, IL27, ADA, CGAS, PTGES3P1, SAP30BP, SNAPIN, BLZF1, ZC3HC1, ETV7, RNF19B, TTC4, MX2, FRG1CP, PLEKHO1, WBP4, LCP2,
PLGRKT, SPATA2, ORMDL2, KMO, GPSM3, LY86, SCN1B, NFKB2, DCP1A, BAK1, RAB4B, CD48, ZBTB42, PANX1, UBE2L6, LITAF, FTL, TMEM62, DYRK3, SOD2, C6orf47, TTC38, RBM22, LILRB2, MAGOH,
LAP3, TJP2, TRIM25, HLA-F, HLX, DTX2, ETHE1, RNF114, GPR132, NAA60, EIF1B, TOM1, MRPL32, UBE2L3, IL4R, MGST2, CMPK2, SELENOO, PDRG1, DNAJC25-GNG10, SPSB1, TNFRSF1A, TRAF3IP2, EHD1, PLSCR1,
SAP18, TMEM140, SMG9, RDH14, RHBDF2, ERO1B, GPATCH3, MSC, PIGT, NDUFAF3, PBDC1, ZNFX1, ZGPAT, TXNL4B, CARD16, OVCA2, TNIP2, PSMA5, ZFYVE28, RILP, HERC6, TRIP10, IL7, BLVRA, NFKBIB,
STOM, BANP, CREB3, ZNRF2, NDST2, AIFM2, AAR2, FUNDC2, METTL1, YRDC, GGN, ITPKC, CIAO2B, PIGV, TNIP1, EMC6, CHMP4B, ARAF, NOD1, GSDMD, TMEM50A, BNIP1, NFKBIE, SP100, SAT1,
RILPL2, GNG5, DHX58, UBE2J2, TMEM217, SBNO2, LMO2, UQCC4, KXD1, MED10, TAF9, TNFSF9, EMP3, BIN3, WTAP, BCL2A1, PTPN1, TMEM126B, ECM1, CD40, AMPD3, RNASEK, CC2D1B, TRADD, CDCA4,
TDRD7, SLAMF1, NDUFB4, TNIP3, RP11-274B21.3, RPL26L1, OSER1, IRF2, RSAD2, SMS, SERTAD3, APOL6, GYPC, UBE2D1, DNAJB6, ARSA, MASTL, SMIM12, SSTR2, NIPAL4, SLAMF7, CCDC28A, HELZ2, N4BP2L1, MGAT2

Transcription factor: MAX (MYC associated transcriptional regulator X)
